Set: PHA-767491
Species: Homo sapiens
Database: KEA3, KinomeScan library
Content: kinases bound by a drug in KINOMEscan assays

Kinases bound (178):
AAK1 ABL1 ACVR1 ACVR1B ACVR2A ACVR2B ANKK1 BMP2K BMPR1B BMPR2 BRAF BRSK2 BUB1 CAMK2A CAMK2B CAMK2G CAMKK2 CDK13 CDK19 CDK2 CDK3 CDK4 CDK7 CDK8 CDK9
CDKL1 CDKL2 CDKL3 CDKL5 CHEK2 CHUK CILK1 CIT CLK1 CLK2 CLK3 CLK4 COQ8A CSF1R CSNK1A1 CSNK1A1L CSNK1D CSNK1E CSNK1G3 CSNK2A1 CSNK2A2 DAPK1 DAPK2 DAPK3 DCLK1
DCLK3 DMPK DYRK1A DYRK1B DYRK2 EGFR FLT3 GAK GRK1 GRK7 GSK3A GSK3B HASP HIPK1 HIPK2 HIPK3 HIPK4 IKBKB IRAK1 IRAK4 JAK1 JAK2 JAK3 KC1G1 KC1G2
KCC2D KGP1 KGP2 KIT KKCC1 KPCD KPCD1 KPCD2 KPCD3 KPCE KPCI KPCL KPCT LATS1 LATS2 LRRK2 M3K5 M4K3 MAP3K10 MAP3K14 MAP3K19 MAP3K7 MAP4K2 MAP4K4 MAPK15
MAPKAPK2 MAPKAPK5 MARK2 MARK3 MELK MET MINK1 MK03 MK12 MK13 MKNK2 MLCK MP2K3 MP2K5 MST1R MUSK MYLK MYLK2 MYLK4 MYO3A NDR1 NEK1 NEK10 NLK NUAK1
NUAK2 PAK1 PAK2 PFCDPK1 PHKG2 PIK3CB PIM1 PIM2 PIM3 PIP5K1A PKAC PKN1 PKN2 PKNB PLK1 PLK2 PLK3 PLK4 PRKX RIOK1 RIOK2 RIOK3 RIPK2 RIPK4 ROCK1
ROCK2 ROS1 RPS6KA2 RPS6KA3 RPS6KA4 RPS6KA5 RPS6KA6 SGK1 SGK3 STK16 STK17A STK17B STK26 STK3 STK33 STK35 STK38L TAOK1 TAOK2 TAOK3 TGFBR1 TGFBR2 TNIK TNK1 TTK
TYK2 ULK1 ULK2
